Organism: Homo sapiens
Source: ChEA3 tissue library, colon
Content: genes co-expressed with the factor in samples of this tissue

Co-expressed genes (300):
ZGRF1, CEP295, ZNF207, ICE2, CCDC66, BRIP1, MMS22L, TUT4, ATAD5, FBXO22, MRE11, G2E3, RBM26, SHPRH, FIRRM, TAS2R4, KNTC1, AFG2A, MTBP, FAM204A, BRCA2, TBC1D32, RANBP17, POLQ, HELLS,
ZNG1A, ATR, STXBP4, EDRF1, PCNX4, VTI1A, ZCCHC4, BRWD1, CEP78, ZNF680, KIF18A, DZIP3, CCDC150, ARHGAP11B, MCM8, RIF1, SRSF10, ZNF780B, ZNF519, ALMS1, NAA25, DLEU1, MDN1, RPGRIP1L, THADA,
CPLANE1, ASB14, ANKRD36, CPSF6, N4BP2L2, ZBTB37, GEN1, SREK1, LRRC37A4P, ZZZ3, RTKN2, MTAP, KIF20B, PTCD3, USP34, ADGRV1, MPHOSPH9, MGA, PAXBP1, ABI2, CSPP1, ORC2, DNAH14, PIAS2, ACACA,
RTTN, TMEM161B, BDP1, POLA1, DDX10, BCAS3, UGGT2, PAXIP1, GDAP1, GULP1, STK3, TYW5, KRR1, TRIM59, RBM12B, ANKRD36C, PHF20L1, ZNF107, LRP2BP, DDX52, PTCD2, VPS13B, CCDC15, ATM, DDHD1,
COA1, CFAP418, CIP2A, BRCA1, VPS13A, CEP128, FANCD2, PPIP5K2, ZNF121, LRBA, RBL1, ULK4, KIAA1958, NUP35, USP37, SCLT1, ZNF695, TEX10, FER, ANKRD18A, RP11-124L9.2, CCNYL2, ANKRD36B, TAS2R14, RICTOR,
ZBTB20, USP46, U2SURP, TTF2, ZNF616, USP49, SP4, CEP57L1, SPICE1, MCPH1, GPR22, RGS17, CYP19A1, GRIN2B, PFN1P2, LCORL, ARID2, AP000866.1, CCDC171, ESCO2, ZNF714, KIF24, KRABD5, ZNF776, SCAI,
TMEM182, INTS6, TCF24, TTLL7, RSRC1, CEP135, INVS, SMG1P1, AGO3, FSD1L, ZNG1E, STXBP5L, ATRX, CEP97, ESYT3, SMAD2, CNOT7, TTN, INSYN2A, NF1, MBTD1, XRCC2, TUBGCP4, USP33, KNL1,
RAPGEF6, SGO2, AC159540.14, CENPC, ZNF280C, ALOX12P2, GSTCD, BLOC1S6, NUP155, PCNX2, HIF1AN, ZBTB35, CPAP, IL1RAPL1, ACTR3B, TTC21B, VWDE, C1QL3, CFAP54, ZRANB3, CAPS2, GTPBP10, GARNL3, AC104389.31, ASPM,
PPP1R9A, NHLRC2, RIMKLBP2, ZNF782, AQR, RPL23P4, WDR5B, EMSY, KPNA5, EHBP1, PIK3C3, DLEU7, HBS1L, NRDE2, UCHL5, DNAJC10, C1GALT1P1, MED17, OR51K1P, RP11-1023L17.1, RP3-344J20.1, DST, OR51A10P, TAS2R30, ANAPC1,
TLCD5, SMG1, RP11-1264N5.1, SASS6, COL6A6, DDX18, FSIP2, POLK, ZNF587B, ZFYVE16, ODF2L, TAS2R3, FANCB, ZNF544, DHX57, CWF19L2, CHML, OR51I1, MTMR9, CENPK, ZNF431, CTD-2026D20.3, MED12L, CC2D2A, TASOR2,
SACS, CNTNAP3B, OR51B6, TERF1, NEU3, VASH2, CHRNG, MIR9-1HG, URB1, SMG1P3, NCBP1, ERVFRD-3, OR52D1, RUFY2, SUPT20H, MEGF11, HMGA2, INTS7, SLCO6A1, RBM17P2, RPAIN, DNAH6, AC009022.1, PMS1, CEP162,
PHIP, TAS2R20, OR51M1, AC004813.1, FAM111B, TRPM7, ABCA11P, TAS2R18P, OR51J1, THOC2, KCNMB2, NKTR, CEP152, UBR5, PARPBP, ADAM22, RAD18, ANKRD26, ARIH1, GNPDA2, HSPD1P11, GMPS, RP11-47I22.4, RPAP2, MTF2

Transcription factor: ZNF594 (zinc finger protein 594)
